GO term: secretory granule-lysosome fusion
Species: Sus scrofa
Database: Gene Ontology annotations
Description: The cellular process that results in the fusion of secretory granules with lysosomes to form crinosomes.
Identifier: GO:0160156
Parent terms: is a vesicle fusion; part of crinophagy
Aspect: biological process
Evidence codes: IBA biological aspect of ancestor

Genes annotated directly (1):
- VAMP7 (vesicle associated membrane protein 7): involved in, IBA
